Relations of Homo sapiens ACVR2A in curated interaction databases, through Pathway Commons

ACVR2A interacts with ABHD17A (BioGRID) [PMID 33961781]; ACVR1 (DIP/BioGRID/HPRD) [PMID 8242742, 8612709, 9748228]; ACVR1B (DIP/BioGRID/HPRD) [PMID 8612709, 9892009, 11927552, 30891432]; ACVR2B (BioGRID/HPRD) [PMID 9748228, 33961781]; ACVRL1 (DIP/HPRD) [PMID 8612709, 10187774]; AKAP7 (BioGRID) [PMID 33961781]; BMP10 (BioGRID) [PMID 22718755]; BMP2 (IntAct/DIP/BioGRID) [PMID 10880444, 16672363, 18070108, 25938661]; BMP4 (BioGRID) [PMID 28126904]; BMP6 (BioGRID/HPRD) [PMID 10504300, 18070108]; BMP7 (BIND/BioGRID/HPRD) [PMID 9748228, 12667445, 18070108]; BMPR1A (BioGRID) [PMID 15940369]; BMPR2 (BioGRID) [PMID 23967299]; BTN2A1 (BioGRID) [PMID 33961781]; C3orf52 (BioGRID) [PMID 33961781]; CACNG4 (BioGRID) [PMID 33961781]; CANX (IntAct/BioGRID) [PMID 32707033]; CCDC6 (BioGRID) [PMID 33961781]; CD83 (BioGRID) [PMID 33961781]; CIB2 (BioGRID) [PMID 33961781]; CLEC14A (BioGRID) [PMID 33961781]; CRIPTO (BioGRID) [PMID 28126904]; CRLF2 (BioGRID) [PMID 33961781]; CTXN1 (BioGRID) [PMID 33961781]; CYP19A1 (BioGRID) [PMID 33961781].
ACVR2A interacts with CYP26B1 (BioGRID) [PMID 33961781]; DAAM2 (IntAct/BioGRID) [PMID 28514442]; DAXX (IntAct/BioGRID) [PMID 11483955]; DYNLT4 (HPRD) [PMID 16982625]; EDAR (BioGRID) [PMID 33961781]; EFNB1 (BioGRID) [PMID 33961781]; ENG (BioGRID/HPRD) [PMID 9872992, 23967299]; ERBIN (BioGRID) [PMID 15123239]; EVA1B (BioGRID) [PMID 33961781]; FAM131C (BioGRID) [PMID 33961781]; FFAR1 (BioGRID) [PMID 33961781]; FLRT1 (BioGRID) [PMID 33961781]; GDF2 (BioGRID) [PMID 17311849, 22718755]; GDF5 (BioGRID/HPRD) [PMID 8702914]; GDF9 (HPRD) [PMID 12135884]; GINM1 (IntAct/BioGRID) [PMID 26186194, 28514442]; GNAI3 (BioGRID) [PMID 33961781]; GPR45 (BioGRID) [PMID 33961781]; GPRC5B (BioGRID) [PMID 33961781]; HAVCR2 (IntAct/BioGRID) [PMID 28514442, 33961781]; HEPACAM2 (IntAct/BioGRID) [PMID 26186194, 28514442]; IDE (IntAct/BioGRID) [PMID 32707033]; IFNAR1 (BioGRID) [PMID 33961781]; IGDCC4 (BioGRID) [PMID 33961781]; IGSF1 (BioGRID/HPRD) [PMID 11266516].
ACVR2A interacts with INHA (BioGRID/HPRD) [PMID 10746731, 12385827]; INHBA (DIP/BioGRID/HPRD) [PMID 8242742, 8389764, 9202237, 9605406, 10746731, 11266516 and 1 more]; INHBB (BioGRID/HPRD) [PMID 9202237, 11266516, 28126904, 33961781]; INHBC (HPRD) [PMID 12651901]; KCNE3 (BioGRID) [PMID 33961781]; KCNK18 (BioGRID) [PMID 33961781]; LDLRAD4 (IntAct/BioGRID) [PMID 26186194, 28514442, 33961781]; LGALS7 (IntAct) [PMID 32707033]; LGALS7B (IntAct) [PMID 32707033]; LRRIQ1 (IntAct/BioGRID) [PMID 28514442, 33961781]; MAGI2 (BioGRID/HPRD) [PMID 10681527, 15451561]; MARCHF1 (BioGRID) [PMID 33961781]; MARCHF2 (BioGRID) [PMID 33961781]; MRAP2 (IntAct/BioGRID) [PMID 28514442, 33961781]; NODAL (BioGRID) [PMID 28126904]; NRSN1 (BioGRID) [PMID 33961781]; OPALIN (BioGRID) [PMID 33961781]; PCDHAC1 (IntAct/BioGRID) [PMID 28514442]; PCDHB3 (BioGRID) [PMID 33961781]; PCM1 (BioGRID) [PMID 33961781]; PEG10 (BioGRID) [PMID 15611116]; PIGH (BioGRID) [PMID 33961781]; PRKAA2 (IntAct/BioGRID) [PMID 32707033]; PRSS50 (BioGRID) [PMID 28650473]; PTGER3 (IntAct/BioGRID) [PMID 26186194, 28514442, 33961781].
ACVR2A interacts with RALBP1 (HPRD) [PMID 11882656]; RELT (BioGRID) [PMID 33961781]; REPS2 (HPRD) [PMID 11882656]; RET (BioGRID) [PMID 33961781]; RGMB (BioGRID) [PMID 15671031]; RHOQ (BioGRID) [PMID 31871319]; RHOT2 (BioGRID) [PMID 36736316]; RHOU (BioGRID) [PMID 31871319]; RNF11 (IntAct/BioGRID) [PMID 28514442, 33961781]; RNF149 (BioGRID) [PMID 33961781]; RUSF1 (IntAct/BioGRID) [PMID 28514442]; SLC31A1 (BioGRID) [PMID 33961781]; SLITRK3 (BioGRID) [PMID 33961781]; SYNJ2BP (BioGRID/HPRD) [PMID 11882656, 15451561]; TGFBR2 (BioGRID) [PMID 26186194, 33961781]; TGFBR3 (HPRD) [PMID 10746731, 12385827]; TICAM2 (BioGRID) [PMID 33961781]; TIGIT (BioGRID) [PMID 33961781]; TLCD3A (BioGRID) [PMID 33961781]; TLR2 (IntAct/BioGRID) [PMID 28514442]; TMEM150A (BioGRID) [PMID 33961781]; TMEM9B (BioGRID) [PMID 33961781]; TNFRSF10A (IntAct/BioGRID) [PMID 28514442]; TNFRSF10D (BioGRID) [PMID 33961781]; TRAF6 (BioGRID) [PMID 30891432].
ACVR2A interacts with TREML2 (BioGRID) [PMID 33961781]; VSIG4 (BioGRID) [PMID 33961781].